Set: glutamate receptor binding
Species: Homo sapiens
Database: Harmonizome dataset GO Molecular Function Annotations 2015
Description: Interacting selectively and non-covalently with a glutamate receptor. (Gene Ontology, GO_0035254)
Link: http://amigo.geneontology.org/amigo/term/GO:0035254
Set type: molecular function

Genes (29):
HOMER2, SHANK2, RAPSN, HOMER3, SYNDIG1, GSK3B, DLG1, GNAS, CABP1, PLCG1, CTNNB1, SHANK3, CANX, CACNG2, GRIN1, OPHN1, FLOT2, DLG3, MYL12A, SHANK1, DLG2, RASGRF1, DRD2, DLG4, CAMK2A,
FLOT1, HOMER1, NETO2, NETO1
